# mir-194

Organism: Sus scrofa
Source: miEAA, miRBase Family precursor

microRNAs (2):
ssc-mir-194b ssc-mir-194a
